# apoptotic chromosome condensation

Organism: Gallus gallus
Source: Gene Ontology annotations
Aspect: biological process
Evidence codes: IBA biological aspect of ancestor; IEA electronic annotation; IGI genetic interaction; ISS sequence or structural similarity

The compaction of chromatin during apoptosis.

Genes annotated directly (4):
- CASP6 (caspase 6): involved in, IGI with CASP6 PMID:11953316
- DFFB (DNA fragmentation factor subunit beta): involved in, IEA
- TOP2A (topoisomerase (DNA) II alpha): involved in, IBA; ISS
- ERN2 (endoplasmic reticulum to nucleus signaling 2): involved in, IEA

Identifier: GO:0030263
Synonyms: pyknosis
Parent terms: is a chromosome condensation; part of apoptotic nuclear changes
